Clostridium acetobutylicum ATCC 824: curated Gene Ontology annotations
Source: UniProt-GOA
Evidence codes: EXP inferred from experiment; IDA direct assay; IEP expression pattern; IMP mutant phenotype; IPI physical interaction; ISS sequence or structural similarity

cytoplasm (cellular component, GO:0005737)
- phoU (Phosphate-specific transport system accessory protein PhoU homolog): located in, ISS
- nadB (L-aspartate oxidase): located in, ISS

N-acetylglucosamine metabolic process (biological process, GO:0006044)
- murK (N-acetylmuramic acid/N-acetylglucosamine kinase): involved in, IDA PMID:21784936

N-acetylmuramic acid metabolic process (biological process, GO:0097172)
- murK: involved in, IDA PMID:21784936

acetate biosynthetic process (biological process, GO:0019413)
- pta (Phosphate acetyltransferase): involved in, IDA PMID:8702268
- ackA (Acetate kinase): involved in, IDA PMID:8702268

carbohydrate phosphorylation (biological process, GO:0046835)
- murK: involved in, IDA PMID:21784936

cellular response to alkaline pH (biological process, GO:0071469)
- rbr3A (Reverse rubrerythrin-1): involved in, IDA PMID:16463182
- rbr3B (Reverse rubrerythrin-2): involved in, IDA PMID:16463182

cellular response to cold (biological process, GO:0070417)
- rbr3A: involved in, IDA PMID:16463182
- rbr3B: involved in, IDA PMID:16463182

cellular response to heat (biological process, GO:0034605)
- rbr3A: involved in, IDA PMID:15336429
- rbr3B: involved in, IDA PMID:15336429

cellular response to hydrogen peroxide (biological process, GO:0070301)
- rbr3A: involved in, IDA PMID:15336429
- rbr3B: involved in, IDA PMID:15336429

cellular response to oxidative stress (biological process, GO:0034599)
- dfx (Desulfoferrodoxin): involved in, IEP PMID:18005665

cellular response to oxygen levels (biological process, GO:0071453)
- rbr3A: involved in, IDA PMID:15336429
- rbr3B: involved in, IDA PMID:15336429

cellular response to salt stress (biological process, GO:0071472)
- rbr3A: involved in, IDA PMID:16463182
- rbr3B: involved in, IDA PMID:16463182

fatty acid biosynthetic process (biological process, GO:0006633)
- fabV (Trans-2-enoyl-CoA reductase [NADH]): involved in, IDA PMID:23050861

glycerol metabolic process (biological process, GO:0006071)
- glpK (Glycerol kinase): involved in, ISS

hydrogen peroxide catabolic process (biological process, GO:0042744)
- rbr3A: involved in, ISS PMID:19118342
- rbr3B: involved in, IDA PMID:19118342

negative regulation of DNA-templated transcription (biological process, GO:0045892)
- perR (Transcriptional regulator PerR): involved in, IMP PMID:18430081

negative regulation of phosphate metabolic process (biological process, GO:0045936)
- phoU: involved in, ISS

negative regulation of phosphate transmembrane transport (biological process, GO:2000186)
- phoU: involved in, ISS

oxygen metabolic process (biological process, GO:0072592)
- fprA1 (Flavo-diiron protein FprA1): involved in, IDA PMID:19084524
- nroR (NADH-rubredoxin oxidoreductase): involved in, IDA PMID:19118342
- rd (Rubredoxin): involved in, IDA PMID:19118342

reactive oxygen species metabolic process (biological process, GO:0072593)
- fprA2 (Flavo-diiron protein FprA2): involved in, IDA PMID:19084524

regulation of oxygen metabolic process (biological process, GO:2000374)
- perR: involved in, IMP PMID:18430081

removal of superoxide radicals (biological process, GO:0019430)
- dfx: involved in, IDA PMID:18005665

3-hydroxyacyl-CoA dehydratase activity (molecular function, GO:0018812)
- crt (Short-chain-enoyl-CoA hydratase): enables, EXP PMID:5057466; enables, EXP PMID:8655474

ATP binding (molecular function, GO:0005524)
- murK: enables, IDA PMID:21784936

CoA-transferase activity (molecular function, GO:0008410)
- ctfA (Acetoacetyl-CoA:acetate/butyrate CoA transferase alpha subunit): enables, IMP PMID:2383002

D-glycero-beta-D-manno-heptose 1,7-bisphosphate 7-phosphatase activity (molecular function, GO:0034200)
- gmhB (D-glycero-alpha-D-manno-heptose-1,7-bisphosphate 7-phosphatase): enables, ISS

DNA photolyase activity (molecular function, GO:0003913)
- splB (Spore photoproduct lyase): enables, IDA PMID:20405152

DNA-binding transcription factor activity (molecular function, GO:0003700)
- perR: enables, IMP PMID:18430081

FMN binding (molecular function, GO:0010181)
- fprA1: enables, IDA PMID:19084524
- fprA2: enables, IDA PMID:19084524

L-aspartate oxidase activity (molecular function, GO:0008734)
- nadB: enables, ISS

N-acetylglucosamine kinase activity (molecular function, GO:0045127)
- murK: enables, IDA PMID:21784936
- CA_C3055 (Sugar kinase): enables, IDA PMID:21784936

NAD binding (molecular function, GO:0051287)
- fabV: enables, IDA PMID:23050861
- gap (Glyceraldehyde-3-phosphate dehydrogenase): enables, IDA PMID:10463150

NADH peroxidase activity (molecular function, GO:0016692)
- rbr3A: enables, ISS PMID:19118342
- rbr3B: enables, IDA PMID:19118342
- rbr1 (Rubrerythrin-1): enables, IDA PMID:19118342

S-adenosyl-L-methionine binding (molecular function, GO:1904047)
- splB: enables, IDA PMID:20405152

S-methyl-5-thioadenosine phosphorylase activity (molecular function, GO:0017061)
- pgeF (Peptidoglycan editing factor PgeF): enables, ISS

acetoacetate decarboxylase activity (molecular function, GO:0047602)
- adc (Acetoacetate decarboxylase): enables, EXP PMID:8555196; enables, EXP PMID:2268159; enables, EXP PMID:19458715

acetyl-CoA C-acetyltransferase activity (molecular function, GO:0003985)
- thlA (Acetyl-CoA acetyltransferase): enables, EXP PMID:26391388; enables, EXP PMID:1685080

adenosine deaminase activity (molecular function, GO:0004000)
- pgeF: enables, ISS

alcohol dehydrogenase (NAD+) activity (molecular function, GO:0004022)
- bdhA (NADH-dependent butanol dehydrogenase A): enables, IDA PMID:2673038
- adhE (Aldehyde-alcohol dehydrogenase): enables, IDA PMID:18726959; enables, EXP PMID:8300540

aldehyde dehydrogenase (NAD+) activity (molecular function, GO:0004029)
- adhE: enables, EXP PMID:8300540

butanol dehydrogenase (NAD+) activity (molecular function, GO:1990362)
- bdhA: enables, IDA PMID:1999395

butyrate kinase activity (molecular function, GO:0047761)
- buk1 (Butyrate kinase 1): enables, IDA PMID:3027059

butyrate-acetoacetate CoA-transferase activity (molecular function, GO:0047371)
- ctfB (Acetoacetyl-CoA:acetate/butyrate CoA-transferase beta subunit): enables, EXP PMID:2383002; enables, EXP PMID:2719476
- ctfA: enables, EXP PMID:2383002; enables, EXP PMID:2719476

carbohydrate kinase activity (molecular function, GO:0019200)
- murK: enables, IDA PMID:21784936

catalase activity (molecular function, GO:0004096)
- CA_C2800 (Probable manganese catalase): enables, ISS

electron transfer activity (molecular function, GO:0009055)
- fprA1: enables, IDA PMID:19084524
- nroR: enables, IDA PMID:19118342
- fprA2: enables, IDA PMID:19084524
- rd: enables, IDA PMID:19118342
- rbr3A: enables, ISS PMID:19118342
- rbr3B: enables, IDA PMID:19118342
- rbr1: enables, IDA PMID:19118342
- dfx: enables, IDA PMID:18005665

flavin adenine dinucleotide binding (molecular function, GO:0050660)
- nroR: enables, IDA PMID:19118342; enables, IDA PMID:11444870

glyceraldehyde-3-phosphate dehydrogenase (NAD+) (phosphorylating) activity (molecular function, GO:0004365)
- gap: enables, ISS

glycerol kinase activity (molecular function, GO:0004370)
- glpK: enables, ISS

glycine-tRNA ligase activity (molecular function, GO:0004820)
- glyQS (Glycine--tRNA ligase): enables, ISS

identical protein binding (molecular function, GO:0042802)
- CA_C1651 (Predicted GTPase with uncharacterized domain, ortholog of T.maritima (4980952)): enables, IPI with UniProtKB:Q97IJ0 PMID:23041346
- adc: enables, IPI with UniProtKB:P23670 PMID:19458715

iron ion binding (molecular function, GO:0005506)
- fprA1: enables, IDA PMID:19084524
- fprA2: enables, IDA PMID:19084524
- rd: enables, IDA PMID:19118342
- rbr3A: enables, ISS PMID:19118342
- rbr3B: enables, IDA PMID:19118342
- dfx: enables, IDA PMID:18005665

iron-sulfur cluster binding (molecular function, GO:0051536)
- splB: enables, IDA PMID:20405152

magnesium ion binding (molecular function, GO:0000287)
- gmhB: enables, ISS

metal ion binding (molecular function, GO:0046872)
- splB: enables, IDA PMID:20405152

nitric oxide reductase activity (molecular function, GO:0016966)
- fprA2: enables, IDA PMID:19084524

oxidoreductase activity, acting on NAD(P)H, oxygen as acceptor (molecular function, GO:0050664)
- fprA1: enables, IDA PMID:19084524
- fprA2: enables, IDA PMID:19084524

oxidoreductase activity, acting on superoxide radicals as acceptor (molecular function, GO:0016721)
- dfx: enables, IDA PMID:18005665

peptidoglycan glycosyltransferase activity (molecular function, GO:0008955)
- pbpA (Penicillin-binding protein 1A): enables, ISS

protein dimerization activity (molecular function, GO:0046983)
- glyQS: enables, ISS

protein homodimerization activity (molecular function, GO:0042803)
- phoU: enables, ISS

rubredoxin-NAD+ reductase activity (molecular function, GO:0015044)
- nroR: enables, IDA PMID:11444870

serine-type D-Ala-D-Ala carboxypeptidase activity (molecular function, GO:0009002)
- pbpA: enables, ISS

sugar-phosphatase activity (molecular function, GO:0050308)
- CA_C3379 (Nucleotidase CA_C3379): enables, EXP PMID:25848029

trans-2-enoyl-CoA reductase (NADH) activity (molecular function, GO:0050343)
- fabV: enables, IDA PMID:23050861

zinc ion binding (molecular function, GO:0008270)
- gmhB: enables, ISS
